# Artenimol CTD 00001819

Organism: Homo sapiens
Source: Enrichr library DSigDB
Set type: genes related to a drug: targets, kinase assay hits, perturbation signatures and literature links
Resource: http://tanlab.ucdenver.edu/DSigDB/DSigDBv1.0/

Genes (27):
- AR (androgen receptor)
- CASP3 (caspase 3)
- CAT (catalase)
- CDKN1A (cyclin dependent kinase inhibitor 1A)
- CYP1A2 (cytochrome P450 family 1 subfamily A member 2)
- CYP2C19 (cytochrome P450 family 2 subfamily C member 19)
- CYP3A4 (cytochrome P450 family 3 subfamily A member 4)
- DDIT3 (DNA damage inducible transcript 3)
- EGR1 (early growth response 1)
- ESR1 (estrogen receptor 1)
- GADD45A (growth arrest and DNA damage inducible alpha)
- GYPA (glycophorin A (MNS blood group))
- HMOX1 (heme oxygenase 1)
- JUN (Jun proto-oncogene, AP-1 transcription factor subunit)
- MAPK1 (mitogen-activated protein kinase 1)
- MAPK3 (mitogen-activated protein kinase 3)
- MMP14 (matrix metallopeptidase 14)
- MMP2 (matrix metallopeptidase 2)
- MMP9 (matrix metallopeptidase 9)
- NFKBIA (NFKB inhibitor alpha)
- PMAIP1 (phorbol-12-myristate-13-acetate-induced protein 1)
- PRKCA (protein kinase C alpha)
- RELA (RELA proto-oncogene, NF-kB subunit)
- SOD1 (superoxide dismutase 1)
- SOD2 (superoxide dismutase 2)
- TDP1 (tyrosyl-DNA phosphodiesterase 1)
- TP53 (tumor protein p53)
